HP_ABNORMALITY_OF_THE_EPIPHYSES_OF_THE_PROXIMAL_PHALANGES_OF_THE_HAND
Homo sapiens, MSigDB 2026.2.Hs, Human Phenotype Ontology

Abnormality of the epiphyses of the proximal phalanges of the hand

Exact source: HP:0010245

Members (6):
- GDF5 (growth differentiation factor 5)
- IHH (Indian hedgehog signaling molecule)
- MIR140 (microRNA 140)
- NPR3 (natriuretic peptide receptor 3)
- RAB23 (RAB23, member RAS oncogene family)
- TRPS1 (transcriptional repressor GATA binding 1)
